GO term: positive regulation of metanephric DCT cell differentiation
Species: Rattus norvegicus
Database: Gene Ontology annotations
Description: Any process that activates or increases the frequency, rate or extent of metanephric DCT cell differentiation.
Identifier: GO:2000594
Synonyms: positive regulation of metanephric distal convoluted tubule cell differentiation
Parent terms: is a positive regulation of cell differentiation; is a regulation of metanephric DCT cell differentiation
Regulates: positively regulates metanephric DCT cell differentiation
Aspect: biological process
Evidence codes: IEA electronic annotation; ISO sequence orthology; ISS sequence or structural similarity

Genes annotated directly (2):
- Pax8 (paired box 8): involved in, ISS; IEA; ISO
- Pax2 (paired box 2): involved in, ISO
